ATP12A
Homo sapiens, Harmonizome dataset Pathway Commons Protein-Protein Interactions

ATPase, H+/K+ transporting, nongastric, alpha polypeptide. The protein encoded by this gene belongs to the family of P-type cation transport ATPases. This gene encodes a catalytic subunit of the ouabain-sensitive H+/K+ -ATPase that catalyzes the hydrolysis of ATP coupled with the exchange of H(+) and K(+) ions across the plasma membrane. It is also responsible for potassium absorption in various tissues. Two transcript variants encoding different isoforms have been found for this gene. [provided by RefSeq, Jun 2010] (NCBI Entrez Gene Database, 479)

Link: http://www.ncbi.nlm.nih.gov/gene/479
Set type: interacting protein
Association: protein-protein associations from low-throughput or high-throughput protein-protein interaction data
Measurement: association by data aggregation

Genes (70):
- TUBB8 (tubulin beta 8 class VIII)
- RPS10 (ribosomal protein S10)
- MTDH (metadherin)
- MTHFD1 (methylenetetrahydrofolate dehydrogenase, cyclohydrolase and formyltetrahydrofolate synthetase 1)
- TMT1A (thiol methyltransferase 1A)
- KBTBD3 (kelch repeat and BTB domain containing 3)
- OPA1 (OPA1 mitochondrial dynamin like GTPase)
- CLEC4M (C-type lectin domain family 4 member M)
- IRAG1 (inositol 1,4,5-triphosphate receptor associated 1)
- UBAC2 (UBA domain containing 2)
- XRCC5 (X-ray repair cross complementing 5)
- ALDH3A2 (aldehyde dehydrogenase 3 family member A2)
- DNAJB12 (DnaJ heat shock protein family (Hsp40) member B12)
- INPP5D (inositol polyphosphate-5-phosphatase D)
- NDUFA9 (NADH:ubiquinone oxidoreductase subunit A9)
- LAMTOR1 (late endosomal/lysosomal adaptor, MAPK and MTOR activator 1)
- HSPA1B (heat shock protein family A (Hsp70) member 1B)
- MME (membrane metalloendopeptidase)
- SDF4 (stromal cell derived factor 4)
- MYH9 (myosin heavy chain 9)
- NHERF1 (NHERF family PDZ scaffold protein 1)
- VDAC2 (voltage dependent anion channel 2)
- NDUFB4 (NADH:ubiquinone oxidoreductase subunit B4)
- H2AC13 (H2A clustered histone 13)
- UTRN (utrophin)
- NDUFA10 (NADH:ubiquinone oxidoreductase subunit A10)
- SACK1F (scaffolding CK1 anchoring protein F)
- FLOT2 (flotillin 2)
- SRSF11 (serine and arginine rich splicing factor 11)
- TNPO1 (transportin 1)
- CPSF6 (cleavage and polyadenylation specific factor 6)
- FAAH (fatty acid amide hydrolase)
- LMNA (lamin A/C)
- PPIB (peptidylprolyl isomerase B)
- NNT (nicotinamide nucleotide transhydrogenase)
- RBM39 (RNA binding motif protein 39)
- POTEH (POTE ankyrin domain family member H)
- RUVBL1 (RuvB like AAA ATPase 1)
- RPS23 (ribosomal protein S23)
- EEF1A1 (eukaryotic translation elongation factor 1 alpha 1)
- HSPA8 (heat shock protein family A (Hsp70) member 8)
- LONP1 (lon peptidase 1, mitochondrial)
- NOLC1 (nucleolar and coiled-body phosphoprotein 1)
- MRPS25 (mitochondrial ribosomal protein S25)
- GNAI3 (G protein subunit alpha i3)
- NUCKS1 (nuclear casein kinase and cyclin dependent kinase substrate 1)
- RUVBL2 (RuvB like AAA ATPase 2)
- FOLH1 (folate hydrolase 1)
- PDIA5 (protein disulfide isomerase family A member 5)
- IRAK2 (interleukin 1 receptor associated kinase 2)
- FECH (ferrochelatase)
- FAM234A (family with sequence similarity 234 member A)
- TM9SF1 (transmembrane 9 superfamily member 1)
- HSPB1 (heat shock protein family B (small) member 1)
- CDK5RAP3 (CDK5 regulatory subunit associated protein 3)
- NPY (neuropeptide Y)
- ATP5MF (ATP synthase membrane subunit f)
- PCNA (proliferating cell nuclear antigen)
- ZMPSTE24 (zinc metallopeptidase STE24)
- ARMC10 (armadillo repeat containing 10)
- RAP2B (RAP2B, member of RAS oncogene family)
- ARL1 (ARF like GTPase 1)
- RPL30 (ribosomal protein L30)
- SLC16A1 (solute carrier family 16 member 1)
- MRPL44 (mitochondrial ribosomal protein L44)
- IMPDH2 (inosine monophosphate dehydrogenase 2)
- UBC (ubiquitin C)
- FAHD1 (FAH domain containing oxaloacetate decarboxylase 1)
- SSR4 (signal sequence receptor subunit 4)
- KRT10 (keratin 10)
